Organism: Xenopus tropicalis
Source: Gene Ontology annotations
Aspect: biological process
Evidence codes: IBA biological aspect of ancestor; IEA electronic annotation

Genes annotated directly (1):
- alpk3 (alpha kinase 3): involved in, IBA

Genes annotated directly: acts upstream of or within, IEA (5):
nrg1, hmcn1, LOC105948415, obscn, speg

Further genes annotated to more specific terms (6):
- ttn (titin)
- tcap (titin-cap)
- mylk3 (myosin light chain kinase 3)
- nrap (nebulin related anchoring protein)
- nebl (nebulette)
- fhod3 (formin-like 3)

GO term: cardiac muscle cell development
The process whose specific outcome is the progression of a cardiac muscle cell over time, from its formation to the mature state.
Identifier: GO:0055013
Synonyms: cardiac muscle fiber development; cardiac muscle fibre development; cardiomyocyte cell development; heart muscle cell development
Parent terms: is a striated muscle cell development; is a cardiac cell development; part of cardiac muscle cell differentiation
Child terms with annotated genes: cardiac myofibril assembly (6)
